Pathway: Growth Hormone Signaling Pathway
Species: Homo sapiens
Database: SMPDB, Enrichment Map gene sets
Identifier: SMP0120947

Genes (22):
- GH1 (growth hormone 1)
- GHR (growth hormone receptor)
- GRB2 (growth factor receptor bound protein 2)
- HRAS (HRas proto-oncogene, GTPase)
- Ins2
- INSR (insulin receptor)
- IRS1 (insulin receptor substrate 1)
- JAK2 (Janus kinase 2)
- MAP2K1 (mitogen-activated protein kinase kinase 1)
- MAPK1 (mitogen-activated protein kinase 1)
- MAPK3 (mitogen-activated protein kinase 3)
- PLCG1 (phospholipase C gamma 1)
- PRKCA (protein kinase C alpha)
- PTPN6 (protein tyrosine phosphatase non-receptor type 6)
- RAF1 (Raf-1 proto-oncogene, serine/threonine kinase)
- RASGRF1 (Ras protein specific guanine nucleotide releasing factor 1)
- RPS6KA1 (ribosomal protein S6 kinase A1)
- SHC1 (SHC adaptor protein 1)
- SLC2A4 (solute carrier family 2 member 4)
- SOCS1 (suppressor of cytokine signaling 1)
- STAT5A (signal transducer and activator of transcription 5A)
- STAT5B (signal transducer and activator of transcription 5B)
